Organism: Homo sapiens
Source: Harmonizome dataset GeneSigDB Published Gene Signatures
Set type: PubMedID
Association: gene-PubMedID associations by PubMedID of publication reporting gene signature
Measurement: association by data aggregation

Genes (51):
- MYC (MYC proto-oncogene, bHLH transcription factor)
- SRSF2 (serine and arginine rich splicing factor 2)
- GALNT14 (polypeptide N-acetylgalactosaminyltransferase 14)
- MECR (mitochondrial trans-2-enoyl-CoA reductase)
- RRP9 (ribosomal RNA processing 9, U3 small nucleolar RNA binding protein)
- HSPE1 (heat shock protein family E (Hsp10) member 1)
- CHRNA5 (cholinergic receptor nicotinic alpha 5 subunit)
- NPM1 (nucleophosmin 1)
- BZW2 (basic leucine zipper and W2 domains 2)
- SORD (sorbitol dehydrogenase)
- HSP90B1 (heat shock protein 90 beta family member 1)
- DDX31 (DEAD-box helicase 31)
- HSPD1 (heat shock protein family D (Hsp60) member 1)
- FASTKD4 (FASTK mitochondrial RNA regulator 4)
- ME2 (malic enzyme 2)
- IPO5 (importin 5)
- EMC1 (ER membrane protein complex subunit 1)
- IARS1 (isoleucyl-tRNA synthetase 1)
- PAICS (phosphoribosylaminoimidazole carboxylase and phosphoribosylaminoimidazolesuccinocarboxamide synthase)
- BIK (BCL2 interacting killer)
- FGFR3 (fibroblast growth factor receptor 3)
- RAD54L2 (RAD54 like 2)
- NCLN (nicalin)
- NME1-NME2 (NME1-NME2 readthrough)
- RITA1 (RBPJ interacting and tubulin associated 1)
- EIF3C (eukaryotic translation initiation factor 3 subunit C)
- SNORD14C (small nucleolar RNA, C/D box 14C)
- SRSF3 (serine and arginine rich splicing factor 3)
- SRM (spermidine synthase)
- RRP12 (ribosomal RNA processing 12 homolog)
- UCK2 (uridine-cytidine kinase 2)
- TNFRSF17 (TNF receptor superfamily member 17)
- SNORD14E (small nucleolar RNA, C/D box 14E)
- ALDOA (aldolase, fructose-bisphosphate A)
- EXOSC4 (exosome component 4)
- CRYBB1 (crystallin beta B1)
- KCNN3 (potassium calcium-activated channel subfamily N member 3)
- CDC25A (cell division cycle 25A)
- GPI (glucose-6-phosphate isomerase)
- SCD (stearoyl-CoA desaturase)
- SRSF7 (serine and arginine rich splicing factor 7)
- PYGB (glycogen phosphorylase B)
- TEAD4 (TEA domain transcription factor 4)
- RRP7A (ribosomal RNA processing 7 homolog A)
- SRSF1 (serine and arginine rich splicing factor 1)
- FABP5P11 (fatty acid binding protein 5 pseudogene 11)
- SNORA67 (small nucleolar RNA, H/ACA box 67)
- BCLAF1 (BCL2 associated transcription factor 1)
- NCOA3 (nuclear receptor coactivator 3)
- SNRPF (small nuclear ribonucleoprotein polypeptide F)
- DKC1 (dyskerin pseudouridine synthase 1)

Set: 19555670-Table3b
Study: PMID:19555670
Link: http://genesigdb.org/genesigdb/signaturedetail.jsp?signatureId=19555670-Table3b
